gga-miR-7482-5p
Gallus gallus, miRDB v6.0

Method: targets predicted by MirTarget, scored from 50 to 100; a score above 80 is most likely real

Predicted targets, score 80 to 90 (25):
ANGPT2, CAPN10, CDH17, CKAP5, GGT7, GJA5, INO80D, KCNQ2, LDHA, LOC101747995, LOC426456, MITF, MYL3, NR2C2, PFKFB4, PIH1D2, PTBP1, SHISA6, SPATA7, SPRED1, TNFSF15, TRABD2B, UBR2, USP3, ZMYM4

Predicted targets, score 90 to 100 (9):
STUM, LEF1, CERS3, GATC, ABL1, HMGCS1, UBE2N, SWSAP1, ADIPOQ

Transcript models since retired from RefSeq, score 80 or more (5):
- XM_015287032
- XM_004934392
- XM_015276846
- XM_015290337
- XM_015295941
